# absent alveolar process

Organism: Mus musculus
Source: Mouse Genome Informatics, Mammalian Phenotype annotations of single-gene genotypes

missing projecting ridge on the inferior surface of the body of the maxilla and mandible containing the tooth sockets

Genes whose perturbation gives this phenotype (3):
- Lef1 (lymphoid enhancer binding factor 1): Lef1<tm1Rug>/Lef1<tm1Rug> PMID:7958926
- Msx1 (msh homeobox 1): Msx1<tm1Rilm>/Msx1<tm1Rilm> PMID:7914451; Msx1<tm1Bero>/Msx1<tm1Bero> PMID:9256350
- Pax9 (paired box 9): Pax9<tm1Rbal>/Pax9<tm1Rbal> PMID:9732271

Identifier: MP:0000094
Synonyms: absence of alveolar process; absent alveolar bone; absent alveolar ridge
Parent terms: is a abnormal alveolar process morphology
